Organism: Homo sapiens
Source: Harmonizome dataset Pathway Commons Protein-Protein Interactions
Set type: interacting protein
Association: protein-protein associations from low-throughput or high-throughput protein-protein interaction data
Measurement: association by data aggregation

Genes (16):
- GLRX3 (glutaredoxin 3)
- ARF6 (ARF GTPase 6)
- GNAI2 (G protein subunit alpha i2)
- UBC (ubiquitin C)
- TNFRSF14 (TNF receptor superfamily member 14)
- NAGK (N-acetylglucosamine kinase)
- FTSJ1 (FtsJ RNA 2'-O-methyltransferase 1)
- GCLC (glutamate-cysteine ligase catalytic subunit)
- CUL3 (cullin 3)
- SORD (sorbitol dehydrogenase)
- MCC (MCC regulator of Wnt signaling pathway)
- PHLDA3 (pleckstrin homology like domain family A member 3)
- IRF7 (interferon regulatory factor 7)
- CALM1 (calmodulin 1)
- ZNG1A (Zn regulated GTPase metalloprotein activator 1A)
- STOX1 (storkhead box 1)

Gene list: GCLM
glutamate-cysteine ligase, modifier subunit. Glutamate-cysteine ligase, also known as gamma-glutamylcysteine synthetase, is the first rate limiting enzyme of glutathione synthesis. The enzyme consists of two subunits, a heavy catalytic subunit and a light regulatory subunit. Gamma glutamylcysteine synthetase deficiency has been implicated in some forms of hemolytic anemia. Alternative splicing results in multiple transcript variants encoding different isoforms. [provided by RefSeq, Apr 2015] (NCBI Entrez Gene Database, 2730)
Link: http://www.ncbi.nlm.nih.gov/gene/2730
